# ARHGAP42

Organism: Homo sapiens
Source: miEAA, miRTarBase mature

microRNAs (22):
- hsa-miR-6071
- hsa-miR-3139
- hsa-miR-221-3p
- hsa-miR-376c-3p
- hsa-miR-885-5p
- hsa-miR-708-5p
- hsa-miR-4511
- hsa-miR-138-5p
- hsa-miR-6131
- hsa-miR-4428
- hsa-miR-6500-5p
- hsa-miR-4633-3p
- hsa-miR-222-3p
- hsa-miR-587
- hsa-miR-3185
- hsa-miR-3173-3p
- hsa-miR-4299
- hsa-miR-3692-5p
- hsa-miR-6891-5p
- hsa-miR-93-3p
- hsa-miR-28-5p
- hsa-miR-133a-5p
